# Regulation of PTEN gene transcription

Organism: Rattus norvegicus
Source: Reactome, Enrichment Map gene sets
Note: members projected from human orthologs

Genes (27):
- Chd3 (chromodomain helicase DNA binding protein 3)
- Lamtor3 (late endosomal/lysosomal adaptor, MAPK and MTOR activator 3)
- Lamtor4 (late endosomal/lysosomal adaptor, MAPK and MTOR activator 4)
- Rbbp7 (RB binding protein 7, chromatin remodeling factor)
- Gatad2a (GATA zinc finger domain containing 2A)
- ENSRNOG00000066475
- Slc38a9 (solute carrier family 38, member 9)
- Gatad2b (GATA zinc finger domain containing 2B)
- Lamtor1 (late endosomal/lysosomal adaptor, MAPK and MTOR activator 1)
- Mta1 (metastasis associated 1)
- Rragd (Ras-related GTP binding D)
- Mtor (mechanistic target of rapamycin kinase)
- Rptor (regulatory associated protein of MTOR, complex 1)
- Hdac1 (histone deacetylase 1)
- Mlst8 (MTOR associated protein MLST8)
- Rheb (Ras homolog, mTORC1 binding)
- Sall4 (spalt-like transcription factor 4)
- Hdac2 (histone deacetylase 2)
- Rragb (Ras-related GTP binding B)
- Lamtor5 (late endosomal/lysosomal adaptor, MAPK and MTOR activator 5)
- Maf1 (MAF1 negative regulator of RNA polymerase III)
- Rraga (Ras-related GTP binding A)
- Rragc (Ras-related GTP binding C)
- Mta3 (metastasis associated 1 family, member 3)
- Chd4 (chromodomain helicase DNA binding protein 4)
- Mta2 (metastasis associated 1 family, member 2)
- Mbd3 (methyl-CpG binding domain protein 3)

Identifier: 10186843
